serine racemase activity
Drosophila melanogaster, Gene Ontology annotations

Catalysis of the reaction: L-serine = D-serine.

Identifier: GO:0030378
Parent terms: is a amino-acid racemase activity
Aspect: molecular function
Evidence codes: ISS sequence or structural similarity

Genes annotated directly (1):
- Srr (Serine racemase): enables, ISS
